# protein O-linked glycosylation via fucose

Organism: Xenopus tropicalis
Source: Gene Ontology annotations
Aspect: biological process
Evidence codes: IBA biological aspect of ancestor; IEA electronic annotation

A glycoprotein biosynthetic process starting with the covalent linkage of a fucose via an alpha-glycosidic bond to the oxygen atom of a serine or threonine side chain in a protein, which can be further elongated with the sequential addition of sugar units resulting in the formation of a protein O-linked glycan. This modification typically occurs within specific motifs, such as EGF-like or thrombospondin type-1 repeats.

Genes annotated directly (2):
- pofut2 (protein O-fucosyltransferase 2): acts upstream of or within, IEA
- pofut1 (protein O-fucosyltransferase 1): acts upstream of or within, IEA | involved in, IBA

Genes annotated directly: involved in, IBA (4):
- fut1 (fucosyltransferase 1 (H blood group))
- fut2 (fucosyltransferase 2 (H blood group))
- LOC100487812 (galactoside 2-alpha-L-fucosyltransferase 2)
- LOC100497569 (galactoside 2-alpha-L-fucosyltransferase 2)

Identifier: GO:0036066
Parent terms: is a protein O-linked glycosylation
